# PMC3112527__F3

Organism: Homo sapiens
Source: Harmonizome dataset PFOCR Pathway Figure Associations 2023
Set type: pathway

Summary of the signaling pathway mediated by RET (Pathway Figure Optical Character Recognition, )

Genes (9):
- DOK4 (docking protein 4)
- DOK5 (docking protein 5)
- FRS2 (fibroblast growth factor receptor substrate 2)
- GRB10 (growth factor receptor bound protein 10)
- GRB2 (growth factor receptor bound protein 2)
- GRB7 (growth factor receptor bound protein 7)
- SHANK3 (SH3 and multiple ankyrin repeat domains 3)
- SRC (SRC proto-oncogene, non-receptor tyrosine kinase)
- STAT3 (signal transducer and activator of transcription 3)

Study: PMC3112527
Link: https://pfocr.wikipathways.org/figures/PMC3112527__F3.html
